ECC4
Homo sapiens, Enrichr library DepMap CRISPR GeneDependency CellLines 2023

Set type: genes whose CRISPR knockout reduces the fitness of a cancer cell line
Resource: https://depmap.org/

Genes (310):
ADCK2, ALG5, AMDHD1, AMFR, AMY2A, ANGPTL6, AP1G2, ARL4D, ARL8B, ARPP19, ARRB1, ASCL1, ATP23, ATP2B4, ATP5IF1, ATP5MC1, ATP5MG, ATP5PF, ATP5PO, AURKAIP1, B3GNT9, BCAS3, BNIP3, BRI3, BTBD17,
C16orf95, C1QBP, C2CD4A, C2orf68, CACNB3, CASC3, CHKA, CHTF18, CIC, CITED4, CKS2, CLDN19, CLK2, CNNM3, CNOT6L, COA5, COA7, COG2, COQ2, COQ5, COX5B, CPAMD8, CTAGE9, CTXN1, CUL2,
CYC1, DBX2, DDN, DIPK1B, DLST, DNAJA1, DPM3, DPP7, DUXA, EEF1AKMT3, EFNA3, EHMT2, EIF2AK3, EIF4EBP1, ELF2, ELOF1, ELOVL1, ENDOG, EPOP, EXOC2, FAAP20, FBXL14, FBXL6, FBXO47, FDX1,
FERMT2, FKBP1A, FLII, GAL3ST4, GCSH, GGNBP2, GLRX5, GOLGA6B, GOLGA8N, GOLGA8R, GON7, H2AC25, H2AC7, H2AC8, H2BC26, H3-4, H3C1, H3C4, H4C1, H4C3, H4C7, HAO2, HAPLN2, HENMT1, HID1,
HNRNPA0, HNRNPUL2, HOXC10, HOXD13, HSBP1, HSPA6, HYI, INS, IPPK, IRS2, ISM1, ISYNA1, ITGA4, JMJD6, JUNB, KATNB1, KCNC4, KCNK12, KHDC4, KIFBP, KIFC2, KLF16, KMT2B, KMT5B, KRAS,
KRT4, KRTAP17-1, KRTAP9-6, LAGE3, LAMTOR4, LENG1, LIAS, LIN9, LLPH, LPCAT3, LRRC1, LRRC37A3, LRRC71, MADCAM1, MAP3K11, MARCHF9, MARCKS, MBLAC2, MBTD1, MEAF6, MED19, MED25, MFSD11, MIB1, MRPL14,
MRPL16, MRPL18, MRPL19, MRPL58, MRPL9, MRPS18B, MRPS28, MRPS31, MRPS9, MSL1, MT1G, MT1X, MT2A, MTFP1, MYG1, MYO9B, MZT2A, NAA30, NAA38, NAMPT, NASP, NCDN, NDE1, NDUFA5, NDUFA6,
NDUFAF3, NDUFB4, NDUFB6, NDUFC1, NDUFS2, NDUFS3, NDUFV1, NISCH, NOCT, NPHS1, NR0B2, NSMCE4A, NUDT16L1, NUP35, ODF1, ONECUT3, OR4B1, OR4K1, PAQR6, PARS2, PCDHGC3, PCED1B, PCNX3, PDCD6IP, PEF1,
PHF12, PLEKHM1, POLR1G, POLR2M, PPCS, PPIH, PROCA1, PRRC2A, PSMG1, PTK2, PTMS, PYURF, RAB11A, RAB15, RAB1A, RARS2, RASL10A, RBM10, RCC1L, REM1, RHOF, RILP, RIN1, RNF151, RNF168,
RNF31, RPIA, RPP25L, RPRD1B, SCARF1, SCG5, SCYL1, SDF2, SDF2L1, SDHAF1, SELENOH, SEPHS2, SETD1B, SETX, SFT2D3, SFTA2, SGPP1, SGSM3, SH3BP5L, SHLD2, SIGLEC11, SLC25A38, SLC29A2, SLC2A1, SLC44A2,
SLC6A9, SMIM7, SNAP29, SOWAHC, SOX2, SPTSSA, SRRD, STAMBP, STARD3, STARD7, STK3, STUB1, STX10, SUZ12, SVBP, TACC3, TADA2A, TAF6L, TBC1D10C, TCERG1, TCIM, TEFM, TEKT2, TIPRL, TMCC2,
TMEM167A, TMEM178A, TMEM216, TMEM242, TMX2, TPK1, TRAF4, TRIM61, TRPM4, TSC22D2, TWF1, UBE2O, UBE2Z, UBR5, UCHL5, UCN, UQCC2, UQCRQ, USE1, VCL, VPS39, VPS4A, WDR4, YEATS2, YJEFN3,
YPEL1, ZBTB45, ZDHHC18, ZFC3H1, ZFP36L2, ZNF511, ZNF580, ZNF593, ZNG1A, ZSWIM8
